Gene set: TG(18:1(9Z)/20:5(5Z,8Z,11Z,14Z,17Z)/18:2(9Z,12Z))
Species: Homo sapiens
Database: Harmonizome dataset HMDB Metabolites of Enzymes
Link: http://www.hmdb.ca/metabolites/HMDB50226
Set type: metabolite
Association: protein-metabolite associations by manual literature curation
Measurement: association by literature curation

Genes (34):
LIPA CPT1B SLC27A1 APOA1 DGAT1 APOA4 MOGAT1 CEL APOC3 CPT1A APOB LIPF CES1 LIPG PLB1 PNPLA4 APOE PNPLA3 MOGAT2 APOA5 CD36 LPL PNLIPRP1 MTTP PNLIP
LIPC DGAT2 PNLIPRP2 P4HB MGLL CETP MOGAT3 CPT2 LIPE
